Cytokine-cytokine receptor interaction
Gallus gallus, miEAA, KEGG mature

microRNAs (4):
- gga-let-7b
- gga-let-7a-5p
- gga-miR-2131-5p
- gga-miR-146b-3p
